Disease: plasma cell leukemia
Species: Xenopus laevis
Database: Alliance of Genome Resources disease annotations
Description: A plasma cell neoplasm that is characterized by the presence of a circulating clonal plasma cell count that exceeds 2x10^9/L or is 20% of the leukocyte differential count.
Identifier: DOID:9513
Synonyms: plasma cell leukaemia; plasma cell leukemias; plasmacytic leukaemia; plasmacytic leukemia; plasmacytic leukemias
Parent terms: is a multiple myeloma
Evidence codes: IEA electronic annotation

Associated genes (3):
- cd40.L (CD40 molecule, TNF receptor superfamily member 5 L homeolog): implicated via orthology, IEA based on CD40 (Hsa)
- cd40.S (CD40 molecule, TNF receptor superfamily member 5 S homeolog): implicated via orthology, IEA based on CD40 (Hsa)
- tert.L (telomerase reverse transcriptase L homeolog): marker via orthology, IEA based on TERT (Hsa)
